# GO0042551 neuron maturation

Organism: Mus musculus
Source: miEAA, miRWalk GO mature

microRNAs (15):
- mmu-miR-124-3p
- mmu-mir-132
- mmu-miR-132-3p
- mmu-miR-136-5p
- mmu-miR-149-5p
- mmu-miR-17-5p
- mmu-miR-1a-3p
- mmu-miR-223-3p
- mmu-miR-301b-3p
- mmu-miR-30e-5p
- mmu-miR-324-3p
- mmu-miR-335-5p
- mmu-miR-340-5p
- mmu-miR-362-5p
- mmu-miR-7b-5p
